Organism: Homo sapiens
Source: Enrichr library HuBMAP ASCTplusB augmented 2022
Set type: marker genes of a cell type
Resource: https://hubmapconsortium.github.io/ccf-asct-reporter/

Genes (102):
- MTMR10 (myotubularin related protein 10)
- NEK7 (NIMA related kinase 7)
- RNF13 (ring finger protein 13)
- QSER1 (glutamine and serine rich 1)
- ABI1 (abl interactor 1)
- SLC30A1 (solute carrier family 30 member 1)
- KLF3 (KLF transcription factor 3)
- TASOR (transcription activation suppressor)
- LRP6 (LDL receptor related protein 6)
- PRKDC (protein kinase, DNA-activated, catalytic subunit)
- ANKRD28 (ankyrin repeat domain 28)
- ZMYM4 (zinc finger MYM-type containing 4)
- PICALM (phosphatidylinositol binding clathrin assembly protein)
- PDLIM5 (PDZ and LIM domain 5)
- TRIP12 (thyroid hormone receptor interactor 12)
- CEP192 (centrosomal protein 192)
- PTP4A2 (protein tyrosine phosphatase 4A2)
- HEATR1 (HEAT repeat containing 1)
- WDR35 (WD repeat domain 35)
- HERPUD2 (HERPUD family member 2)
- ST8SIA6 (ST8 alpha-N-acetyl-neuraminide alpha-2,8-sialyltransferase 6)
- ADGRA3 (adhesion G protein-coupled receptor A3)
- TMEM135 (transmembrane protein 135)
- KCTD3 (potassium channel tetramerization domain containing 3)
- SNX18 (sorting nexin 18)
- CYBRD1 (cytochrome b reductase 1)
- PARD3 (par-3 family cell polarity regulator)
- WASHC4 (WASH complex subunit 4)
- AMOTL1 (angiomotin like 1)
- YES1 (YES proto-oncogene 1, Src family tyrosine kinase)
- ITGAV (integrin subunit alpha V)
- SMAD5 (SMAD family member 5)
- MED13 (mediator complex subunit 13)
- PTPN21 (protein tyrosine phosphatase non-receptor type 21)
- TJP1 (tight junction protein 1)
- UTRN (utrophin)
- PSEN1 (presenilin 1)
- KANK1 (KN motif and ankyrin repeat domains 1)
- NFE2L2 (NFE2 like bZIP transcription factor 2)
- ITGA6 (integrin subunit alpha 6)
- CDC14A (cell division cycle 14A)
- SOCS4 (suppressor of cytokine signaling 4)
- IRF2 (interferon regulatory factor 2)
- SLC44A1 (solute carrier family 44 member 1)
- IPO8 (importin 8)
- ATG4C (autophagy related 4C cysteine peptidase)
- TMEM123 (transmembrane protein 123)
- ARHGAP31 (Rho GTPase activating protein 31)
- CTSO (cathepsin O)
- ZZZ3 (zinc finger ZZ-type containing 3)
- PPP2R5A (protein phosphatase 2 regulatory subunit B'alpha)
- C1GALT1 (core 1 synthase, glycoprotein-N-acetylgalactosamine 3-beta-galactosyltransferase 1)
- BBX (BBX high mobility group box domain containing)
- SUCLG2 (succinate-CoA ligase GDP-forming subunit beta)
- RDX (radixin)
- RYK (receptor like tyrosine kinase)
- HIPK3 (homeodomain interacting protein kinase 3)
- FERMT2 (FERM domain containing kindlin 2)
- SOS2 (SOS Ras/Rho guanine nucleotide exchange factor 2)
- TBC1D5 (TBC1 domain family member 5)
- ELF1 (E74 like ETS transcription factor 1)
- FOXO1 (forkhead box O1)
- TP53BP2 (tumor protein p53 binding protein 2)
- STXBP3 (syntaxin binding protein 3)
- TNS3 (tensin 3)
- BCKDHB (branched chain keto acid dehydrogenase E1 subunit beta)
- PRKD3 (protein kinase D3)
- RHOBTB3 (Rho related BTB domain containing 3)
- QKI (QKI, KH domain containing RNA binding)
- MKLN1 (muskelin 1)
- ARHGAP42 (Rho GTPase activating protein 42)
- DNAJC3 (DnaJ heat shock protein family (Hsp40) member C3)
- DENND4C (DENN domain containing 4C)
- OSBPL11 (oxysterol binding protein like 11)
- DNAJC13 (DnaJ heat shock protein family (Hsp40) member C13)
- AQR (aquarius intron-binding spliceosomal factor)
- UVRAG (UV radiation resistance associated)
- ENAH (ENAH actin regulator)
- UBE4A (ubiquitination factor E4A)
- SUCO (SUN domain containing ossification factor)
- MIB1 (MIB E3 ubiquitin protein ligase 1)
- HEG1 (heart development protein with EGF like domains 1)
- AHCTF1 (AT-hook containing transcription factor 1)
- SWAP70 (switching B cell complex subunit SWAP70)
- PIGN (phosphatidylinositol glycan anchor biosynthesis class N)
- DPY19L4 (dpy-19 like 4)
- GPAM (glycerol-3-phosphate acyltransferase, mitochondrial)
- INTS2 (integrator complex subunit 2)
- TOR1AIP1 (torsin 1A interacting protein 1)
- STXBP4 (syntaxin binding protein 4)
- FAT1 (FAT atypical cadherin 1)
- ERBIN (erbb2 interacting protein)
- FNDC3A (fibronectin type III domain containing 3A)
- DDX60 (DExD/H-box helicase 60)
- USP34 (ubiquitin specific peptidase 34)
- IL6ST (interleukin 6 cytokine family signal transducer)
- ANKRD40 (ankyrin repeat domain 40)
- SPTLC2 (serine palmitoyltransferase long chain base subunit 2)
- SMARCA5 (SNF2 related chromatin remodeling ATPase 5)
- NBR1 (NBR1 autophagy cargo receptor)
- EFCAB14 (EF-hand calcium binding domain 14)
- TEAD1 (TEA domain transcription factor 1)

Set: Inh L1 SST P4HA3 - Brain
